Marchantia polymorpha: curated Gene Ontology annotations
Source: UniProt-GOA
Evidence codes: EXP inferred from experiment; IDA direct assay; IMP mutant phenotype; ISS sequence or structural similarity

P-type potassium:proton transporter activity (molecular function, GO:0008900)
- ENA1 (Sodium/potassium exporting P-type ATPase 1): enables, IMP PMID:19757095

cytochrome-c oxidase activity (molecular function, GO:0004129)
- COX3 (Cytochrome c oxidase subunit 3): enables, ISS
- COX1 (Cytochrome c oxidase subunit 1): enables, ISS
- COX2 (Cytochrome c oxidase subunit 2): enables, ISS

phosphoglucomutase activity (molecular function, GO:0004614)
- PGM1 (Phosphoglucomutase 1, chloroplastic): enables, ISS

protein homodimerization activity (molecular function, GO:0042803)
- SOK (Protein SOSEKI): enables, ISS

cellular response to auxin stimulus (biological process, GO:0071365)
- PRAF (RAF-like serine/threonine-protein kinase PRAF): involved in, IDA PMID:38128538

negative gravitropism (biological process, GO:0009959)
- ESV1 (Protein EARLY STARVATION 1, chloroplastic): acts upstream of or within positive effect, IMP PMID:34367195

plant organ morphogenesis (biological process, GO:1905392)
- SOK: involved in, ISS

potassium ion export across plasma membrane (biological process, GO:0097623)
- ENA1: involved in, IMP PMID:19757095

protein polymerization (biological process, GO:0051258)
- SOK: involved in, IDA PMID:32004461

regulation of auxin mediated signaling pathway (biological process, GO:0010928)
- PRAF: involved in, IMP PMID:38128538

regulation of cell division (biological process, GO:0051302)
- SOK: involved in, ISS

regulation of photosynthesis (biological process, GO:0010109)
- PRAF: involved in, IMP PMID:31851335

response to absence of light (biological process, GO:0009646)
- PRAF: involved in, IDA PMID:31851335

response to auxin (biological process, GO:0009733)
- PRAF: acts upstream of or within positive effect, IMP PMID:38128538

response to blue light (biological process, GO:0009637)
- PRAF: involved in, IDA PMID:31851335

response to red light (biological process, GO:0010114)
- PRAF: involved in, IDA PMID:31851335

signal transduction (biological process, GO:0007165)
- PRAF: involved in, IMP PMID:31851335; involved in, IMP PMID:38128538

specification of plant organ axis polarity (biological process, GO:0090708)
- SOK: involved in, ISS

starch metabolic process (biological process, GO:0005982)
- ESV1: involved in, IMP PMID:34367195

sucrose biosynthetic process (biological process, GO:0005986)
- PGM1: involved in, IMP PMID:31851335

sucrose metabolic process (biological process, GO:0005985)
- PRAF: acts upstream of or within positive effect, IMP PMID:31851335

apical plasma membrane (cellular component, GO:0016324)
- SOK: located in, IDA PMID:32004461

cytoplasm (cellular component, GO:0005737)
- PRAF: located in, IDA PMID:38128538

mitochondrial inner membrane (cellular component, GO:0005743)
- MT-CYB (Cytochrome b): located in, ISS
- COX3: located in, ISS
- COX1: located in, ISS
- COX2: located in, ISS

plasma membrane (cellular component, GO:0005886)
- ENA1: located in, ISS
- SOK: located in, EXP PMID:32004461
